VTX-27
Homo sapiens, Probes & Drugs

Targets (8):
- PRKCB (protein kinase C beta): biochemical pActivity 7.12
- PRKCA (protein kinase C alpha): biochemical pActivity 6.45
- PRKD1 (protein kinase D1): biochemical pActivity 5.62
- PRKCG (protein kinase C gamma): biochemical pActivity 6.14
- PRKCQ (protein kinase C theta): biochemical pActivity 10.1; cellular pActivity 7.96
- PRKCE (protein kinase C epsilon): biochemical pActivity 9.0
- PRKCH (protein kinase C eta): biochemical pActivity 8.46
- PRKCD (protein kinase C delta): biochemical pActivity 7.8
